Organism: Homo sapiens
Source: Harmonizome dataset GeneRIF Biological Term Annotations
Set type: biological term
Association: gene-biological term associations from literature-supported statements describing functions of genes
Measurement: association by literature curation

Genes (7):
- MTHFR (methylenetetrahydrofolate reductase)
- DNMT3B (DNA methyltransferase 3 beta)
- GNAS (GNAS complex locus)
- CNR1 (cannabinoid receptor 1)
- ALDH2 (aldehyde dehydrogenase 2 family member)
- TPH2 (tryptophan hydroxylase 2)
- ABCB1 (ATP binding cassette subfamily B member 1)

Gene list: suicides
